Organism: Homo sapiens
Source: ChEA3, ARCHS4 co-expression library
Content: the 300 genes whose expression follows the factor's most closely across public RNA-seq samples

Co-expressed genes (300):
SERPINB5, PERP, TRIM29, DSG3, GJB3, KRT17, CDH3, TP63, KRT5, GJB5, COL17A1, LAMB3, CLCA2, PKP1, IL20RB, KRT6A, KRT14, FGFBP1, PKP3, NECTIN1, DSP, ANXA8, JUP, KRT6B, LAMC2,
ANXA8L1, LAMA3, ITGB4, PNLIPRP3, SFN, GPR87, BNC1, DSC3, KLF5, GJB2, ITGA6, ADGRF4, ALS2CL, TNS4, SERINC2, DSC2, FXYD3, FAT2, SACK1B, CBLC, CBX3P9, SEMA3F, KRT16, GALNT3, F11R,
CNOT12, OR10J3, CDH1, EHF, FGF6, ITGB6, PRKACG, PTHLH, RAB25, HAS3, ESRP1, IFFO2, TGM1, DSG2, GRHL3, SACK1H, NHSL3, AHNAK2, LYPD3, SPINT1, FZD6, KCTD11, FTH1P23, GJB4, S100A14,
ABCD1P5, FTH1P10, PPL, CWH43, IVL, SERPINB13, ABCA12, DPPA2, ARHGEF34P, CDC42BPG, TINAGL1, SDC1, MPZL2, MST1R, RRM2P2, KLK5, ELMO3, CSTA, ARHGEF5, NECTIN4, MYO1B, PEX12P1, MICALL1, ST14, CERS3,
CAPN1, NDRG1, CELSR1, PTCHD3, CTNND1, PLCH2, FERMT1, SOX15, AQP3, IL22RA2, CLDN7, KRT16P6, ARTN, CDS1, EPS8L2, S100A2, PLEK2, RHOD, RIPK4, SCNN1A, JAG2, MOS, ATP5MC1P3, SDC4, PROM2,
PTENP1, PTPRF, CRYBG2, FLNB, ITGA2, EVPL, EFNB1, KIAA1671, FGF21, PGLYRP4, DMKN, HR, S100A16, ADAM15, CALML3, GRHL2, LSR, HES2, ESRP2, MAGEA11, LIMA1, ITGA3, GIPC1, TGFA, KRT15,
BAIAP2L1, PTPRK, ZNF750, LGALS7, KRT18P3, MYO5B, RAD23B, CAST, IFNL3, SEMA4B, PPP1R13L, KRT75, CLTB, DUSP7, PCDH1, DHH, ABCC12, RPL6P27, ALDH1A3, IFNA7, ITPKC, ITPR3, CKMT1A, SPRR1B, A2ML1,
TNFRSF21, MAL2, KLK7, DUOXA1, SBSN, B3GNT3, NET1, COL7A1, DDR1, RAPGEFL1, KRT6C, CDC50B, ARHGEF37, TMBIM1, CRYBG1, CASP12, SCEL, EPS8L1, HMGA1P3, LGALS7B, DAB2IP, TSPAN1, SLK, PRSS8, CAPNS2,
CBX3P4, LAD1, MMP28, ELF3, LRP11, SPINT2, WNT3A, SERPINA9, PGLYRP3, LY6D, WNT9A, KRT19, MYO1D, SDCBP2, POF1B, SACK1G, TFCP2L1, PMS2, SHC1, COX5AP2, MINK1, KIAA1217, KRT7, HMGA1P8, ARHGEF16,
ATP2C2, MYOF, SPRR2D, RARG, AREG, PTGFRN, SNX33, TJP2, AKR1B1P2, EPPK1, MSH4, CEP170B, SH3RF2, KLK10, AJUBA, EPN3, TMEM63B, CLDN1, SLC44A4, CDKN2B, SSH3, TNN, HEPHL1, RPL6P29, CMTM4,
S100A11, RPL38, EPHA2, DPPA3P1, CPA4, EPGN, CNTF, ST6GALNAC2, MYH14, NAT2, SPRR1A, CKMT1B, KRT18P48, RAET1G, LRRC8A, PTPRU, PLA2G4F, DUOX1, IGSF3, KLK8, EPO, PAX9, CAPN2, NIBAN2, EFNA2,
SPRR2E, KRTDAP, MISP, FGF11, ATF4P4, GCLC, PLXNB2, AP1M2, IL20RA, CTNNA1, SPINK5, IL22RA1, B4GALNT3, ZDHHC5, SH3PXD2A, NFE2L1, FAM110C, IHH, PRSS22, LAMA5, CDCP1, NDFIP2, HACD2, MUC1, TMC4

Transcription factor: IRF6 (interferon regulatory factor 6)
